# MP_ABNORMAL_MANDIBULAR_NERVE_MORPHOLOGY

Organism: Mus musculus
Source: MSigDB 2026.2.Mm, Mammalian Phenotype Ontology

any structural anomaly of the motor and sensory nerve subdivision of the trigeminal nerve that transmits sensory information from the auricle, the external acoustic meatus, tympanic membrane, temporal region, the cheek, the skin overlying the mandible, the anterior portion of the tongue, the floor of the mouth, lower teeth and gingiva and transmits motor information from the muscles of mastication, the mylohyoid muscle and digastric muscle and the muscles tensor tympani and tensor veli palatini

Members (7):
Crim1, Dlx2, Ednra, Erbb3, Morc2a, Nrg1, Tbx1

Exact source: MP:0009800
